Compound: benazepril
Species: Homo sapiens
Database: Probes & Drugs

Targets (4):
- ACE (angiotensin I converting enzyme): inhibitor; biochemical pActivity 8.8; drug target
- PDE3A (phosphodiesterase 3A): biochemical pActivity 5.16
- ABCB11 (ATP binding cassette subfamily B member 11): biochemical pActivity 4.13
- AGTR2 (angiotensin II receptor type 2): biochemical pActivity 5.26
